# mir-25

Organism: Rattus norvegicus
Source: miEAA, miRBase Family precursor

microRNAs (4):
rno-mir-25 rno-mir-92a-2 rno-mir-92a-1 rno-mir-92b
